Organism: Homo sapiens
Source: ChEA3 tissue library, innate immunity
Content: genes co-expressed with the factor in samples of this tissue

Co-expressed genes (300):
RP11-393I2.2, C1QTNF7, THAP9, ZNF77, RP11-460N20.3, TJP3, OR4D1, RP11-162A12.3, OR52V1P, SLC2A7, UGT2B10, DUX4L32, IGLV1-62, DUX4L47, RPL30P13, SEPTIN7P4, RP11-320J16.1, OR2T34, LRRC34P2, OR8G1, CTA-292E10.7, CIR1P3, GHRHR, RP1-102G20.4, RBPJP5,
RBPJP7, RP11-402G3.6, RP1-228H13.2, KRT43P, AC005189.6, HMGB3P1, KRTAP3-1, TSHR, SPDYE19P, PRPH2, AC069154.4, LSP1P1, AC007283.4, NIFKP1, IL1RAPL2, RPSAP37, ETF1P1, RP11-807C20.2, SLC5A4, NUPR2, RBM46, RPL21P103, BANF1P2, RPL23AP51, RP11-529F4.1,
RP3-418A9.3, HCRTR2, CNN2P9, RPL23AP71, OTOG, PTMAP3, KCNH7, RPL23AP52, AC138645.2, UGT2B11, RP13-210D15.8, RP11-94D20.1, RPL5P15, RP11-263K19.8, RPS2P1, FAR2P4, GRK1, ATP6V1E2, HNRNPCP8, HNRNPMP1, GOT2P3, INTS4, ZNF143, GOLGA6C, OR4A49P,
AC006026.1, ITPKA, EEF1GP4, MCM9, RP11-460N20.4, AC074141.1, RP11-240B13.2, RCC2P4, AC133644.3, TRAF3IP3, NAT9, HFM1, CATSPERQ, ZNF577, CCDC144CP, ZFP41, NUDT13, AL355480.3, MRI1, GRAP2, SRP54-AS1, RP11-378J18.10, CACNA2D3, DYDC2, C17orf100,
SPICE1, RP11-6L6.2, RP11-104G3.7, ERVFRD-1, SLC25A6P2, WFDC8, CENPCP1, HYAL4, ALOXE3, CTD-2022H16.3, UBA52P5, RP11-76H14.2, SFTA3, SCGB2B2, AC118758.1, ZNF649, RP11-475E11.2, GCNT7, RSPRY1, ZNF155, SHLD1, CTB-1048E9.7, SLC44A4, CHMP1B2P, ODAD3,
NPC1L1, RP11-368M16.3, HSPA8P15, ZNF136, MUSTN1, MRPS31P4, OR1AB1P, KRT18P59, GATB, ZNF346, TERB1, EXO5, HACD1, BTBD10P1, CTD-2651B20.5, RP11-949J7.8, LRRFIP1P1, ZSCAN20, AC066615.1, ZNF836, RP11-191A15.1, CCDC157, PLEKHA3P1, RASSF9, DCAF11,
VN1R81P, DUSP18, DAOA, XXBAC-BPG181B23.6, MTND5P14, RPL5P6, GJB7, GJD4, KBTBD4, SYNPR, GLMN, UBE2FP1, PIGH, FAM156A, MYNN, POLRMTP1, HNRNPCP4, RP11-270M14.1, KYAT3, RP13-130D24.1, PON3, FERP1, TSTD3P, FANCF, GAPDHP39,
AC010412.1, AC022405.1, ZNF812P, RP11-104G3.2, SNX31, CTD-3006G17.2, AP006285.1, AP006285.2, DMGDH, HNRNPA1P50, PIAS1, SCART1, VPS35L, RP11-256K7.1, Z98941.1, SLC14A2, SCN7A, FLJ42102, AC016734.2, ZNF695, LDAH, ZNF623, RP11-288K12.1, RP11-386I23.1, MUTYH,
TYW2, DHX35, PLA2G12A, GVQW1, RP11-335G20.7, RP11-203I2.2, SUV39H2, RP11-274B21.13, EFTUD2, YWHAQP6, SLC60A2, TMC2, RP11-355O1.7, ZNF430, CENPC, WTAPP1, GTF2IP11, PIN4P1, INSL6, SDR16C6P, MRPS9, KHDC1, AC087650.1, LRRTM4, WDR72,
MYCBP, PLEKHS1, TSPAN19, RP11-369K16.1, H4C16, TCAM1P, ANKLE1, KIAA1210, AC016712.1, GS1-124K5.10, CCDC138, RP11-730A19.5, CCDC198, IQCC, CDKAL1, PTPN4, TMEM209, ZNF969P, HEXIM2, KIAA0825, VCF2, AC007238.1, CYSLTR1, KB-226F1.4, IPO11,
RPSAP69, RPL7P51, RP11-252A24.2, C12orf60, ZNF860, PIWIL1, TAMM41, MFSD2B, RP11-346I3.2, CTC-421K24.1, ZNF252P, HNF1A, HSD17B8, BRDT, RNF212, AKR1B10, VPS45, RPL23AP37, RGSL1, RP1L1, HNF4G, FABP2, RPS19P3, RP11-366M4.15, MISO1,
RPS11P7, ZNF571, ABCD2, RP11-382D8.5, RPL29P7, POLH, WNT7B, RP11-472I20.5, NCR3, UVRAG, TOGARAM1, GINS3, RP11-553N16.1, CTCFL, RPSAP49, CCDC38, RPL7AP31, FCRL5, ASGR2, PRKXP1, OR4A14P, GUSBP5, IGHJ2, C4orf17, SLC5A1

Transcription factor: ZNF93 (zinc finger protein 93)
